ENCEPHALITIS, ACUTE, INFECTION (VIRAL)-INDUCED, 11
Rattus norvegicus, Rat Genome Database disease ontology annotations

An autosomal recessive disorder characterized by increased susceptibility to viral encephalitis with neurotropic viruses, such as herpes simplex virus-1 (HSV-1), influenza B virus (IBV), or norovirus (NV), beginning in the first decade of life. Conferred by homozygous or compound heterozygous mutation in the DBR1 gene on chromosome 3q22. (OMIM)

Identifier: DOID:9003272
Synonyms: IIAE11
Parent terms: is a encephalitis
Evidence codes: ISO sequence orthology

Genes annotated directly (1):
- Dbr1 (debranching RNA lariats 1): ISO from OMIM; ISO from ClinVar PMID:25741868
